Organism: Homo sapiens
Source: ChEA3 tissue library, pancreas
Content: genes co-expressed with the factor in samples of this tissue

Co-expressed genes (300):
STYXL2 MAGEB2 DLK1 LEFTY1 PDX1 NKX6-1 HSD3B1 PODXL2 RP11-52B19.1 OLFM2 ATP2A3 AC098592.7 IL6STP1 RTL1 TCAF1 DKK2 MYO1D ITM2C PTPRN SNRPCP20 CERK CDH22 RP11-323K10.1 KCNH2 RP11-1267H10.4
SSR1P1 TPPP EMC10 PCDHA6 MAFA HADH SYT7 MAFB ERICH5 FTH1P15 CASR LDLRAP1 LRATD1 NRG3 SYBU SYT13 PGRMC2 WSCD2 KCNK16 CPLX2 NAT2 GLP1R RASGRF1 TMCC3 CAPN6
RBM22P5 MESTP1 KCNJ11 AC233755.2 RXFP3 COBL NETO1 MEIS2 PLCXD3 MAN1C1 IGHV3-47 ATP12A ITLN1 NKX2-2 ADCY1 APLP1 AMIGO1 SH3GL2 C14orf132 IGHV3-48 INS ABCC8 PAK5 TMEM179 SIX2
NEO1 SNAP91 CELF3 KIF5C SLC6A17 SCRT1 MAP6 TTYH1 PCSK2 BACE1 GHRH CD200 CTNNA2 DNAJB2 DIP2C ARHGAP44 AGTR1 SCAMP5 RTN4RL1 GPC6 AC009494.3 RGL1 PTPRN2 SV2B SURF4
CYP2C19 SIK2 GPA33 SPRYD3 ZBED3 VPS37A RTL5 NFE2L1 CACNG5 RP11-810H18.1 PGBD5 SCG3 MADD TSHZ1 DYNLL2 HAPLN4 TUNAR SMPD1 CRMP1 TPD52 CMTM4 SLC25A34 INSM1 HS6ST1 CYP2U1
UBE2QL1 MTUS2 SLC7A8 ANKH SLC29A4 INA ERO1B CKMT1B SLC8A2 WFS1 CDIP1 MRGPRE GPR27 OLIG3 TMEM63C PCDHGB7 FAM222A MXRA7 CIROZ SSBP3 APBA1 ATP6V0A1 ATP6AP1 MPZ BAIAP3
SALL2 GNAS G6PC2 HCN4 NPTX2 CAPN13 ARHGAP36 BCL2L2 CD81 SHISA6 NEURL1 PRR15L GLIS3 NRCAM TENM4 PSD HOOK1 OR2G1P EDARADD PFKFB2 BCL9 PDIA3 AL049829.1 PDE8B ABR
TTBK1 LAMP1 ROBO2 SLC30A8 RP11-174O3.1 TMEM72 ZBTB4 SSTR3 SCARB2 INS-IGF2 GALNT8 ADA2 H2AC3P CRTAC1 NUDT9 RUNDC3A MAPK8IP1 MAPRE3 ACLY GPR148 SLC28A2 ENTPD3 SYT11 SCGN RP11-126F18.2
TENM3 BTBD6 SLC27A6 KIF13A CNTN4 MAGEL2 CKMT1A SMAD9 MGAT4A KCNMA1 ACVR1B ARMCX2 RTL6 RAP1GAP2 SORT1 SHISAL1 MEGF9 INSYN1 GRIK5 JAKMIP1 KCNK3 PAPSS2 ATP6V1B2 DACH1 MAGEE1
ERLEC1 LL0XNC01-221F2.2 KIAA0408 MYH14 CYB561D1 SORL1 FMN2 PRRT3 QTRT1P1 RPL3 SDK1 ZNF204P KCNK9 TRAJ19 NDFIP1 RNF130 FAM171A1 TLE5 SEZ6L2 RP11-554D14.2 CYYR1 CHST9 EPB41L3 CDK5R1 SCP2D1
ANKRD34C GNAO1 TSPYL5 RCAN2 ALPK3 PPM1L TRPM3 ZMIZ1 UBXN4 AMACR SLC4A10 SEC11C CLCN4 PPM1E EXTL3 PGAP4 ANGEL1 RAB9B SGCB ZMYND11 AC115283.1 SFRP5 ELAPOR1 SLC16A9 SLC39A7
PABIR1 CACNA2D2 GOPC TCERG1L MRFAP1 CD24 TUSC3 MKRN4P CCR8 SLC2A2 ZNF853 ADCYAP1 TSPYL4 TOLLIP KLHDC8A CERS6 PPP3CB CLCN3 OLFM1 BMPR1AP2 TMED10 PDZRN3 TMEM8B MYT1 TNFRSF11A

Transcription factor: NKX6-3 (NK6 homeobox 3)
